# Lacosamide

Organism: Homo sapiens
Source: Enrichr library IDG Drug Targets 2022
Set type: protein targets of a drug or compound
Resource: https://drugcentral.org/

Genes (17):
- CA1 (carbonic anhydrase 1)
- CA12 (carbonic anhydrase 12)
- CA13 (carbonic anhydrase 13)
- CA14 (carbonic anhydrase 14)
- CA2 (carbonic anhydrase 2)
- CA3 (carbonic anhydrase 3)
- CA4 (carbonic anhydrase 4)
- CA5A (carbonic anhydrase 5A)
- CA5B (carbonic anhydrase 5B)
- CA6 (carbonic anhydrase 6)
- CA7 (carbonic anhydrase 7)
- CA9 (carbonic anhydrase 9)
- DPYSL2 (dihydropyrimidinase like 2)
- SCN10A (sodium voltage-gated channel alpha subunit 10)
- SCN2A (sodium voltage-gated channel alpha subunit 2)
- SCN3A (sodium voltage-gated channel alpha subunit 3)
- SCN9A (sodium voltage-gated channel alpha subunit 9)
